# mir-497

Organism: Mus musculus
Source: miEAA, miRBase Family precursor

microRNAs (2):
mmu-mir-497a, mmu-mir-497b
